# Laptm4a

Organism: Mus musculus
Source: miEAA, miRTarBase mature

microRNAs (2):
mmu-miR-26a-5p, mmu-miR-324-3p
